Organism: Homo sapiens
Source: Rat Genome Database disease ontology annotations
Evidence codes: IAGP association of genotype and phenotype

Genes annotated directly (1):
- ABCC8 (ATP binding cassette subfamily C member 8): IAGP from ClinVar; IAGP from OMIM; IAGP from ClinVar PMID:10204114; 25 more

Disease: Permanent Neonatal Diabetes Mellitus 3
Identifier: DOID:9002279
Synonyms: diabetes mellitus, permanent neonatal 3, with or without neurologic features; PNDM3
Parent terms: is a permanent neonatal diabetes mellitus
